Organism: Homo sapiens
Source: Harmonizome dataset Allen Brain Atlas Adult Human Brain Tissue Gene Expression Profiles
Set type: tissue
Association: gene-tissue associations by differential expression of gene across tissues
Measurement: gene expression by microarray

High expression (573):
KCNJ15, CMTM2, TMED9, C1orf159, DNAJC30, OGFR, APH1A, HPS1, ARHGAP39, STARD3, ZNF764, LOC100130987, SPDEF, IQGAP3, CYP1A1, SH3GLB2, KRTAP5-6, IGSF23, DDB1, BORCS8-MEF2B, BTNL10P, AIMP2, LOC440895, LOC407835, RNF183,
BTBD2, CCL3L1, C22orf39, PNPLA6, KRTAP12-2, MCRIP1, DAGLA, JADE2, PSCA, SLC38A7, SNRPGP15, CFL1P1, C19orf73, TRARG1, CCL3, SPAG4, COASY, FXYD7, AP1B1, COL26A1, RRP1, TRPC4AP, KRT86, PNPLA7, TNK2,
LMTK1, PCYT2, C22orf46P, P2RX6P, BPNT1, INTS3, SLC29A1, VPS18, DACT3, NPAS1, SIRT3, GP9, DCTN1, XPO6, NCBP2AS2, TTLL12, OTUB1, CEP170B, OCEL1, RUSF1, NDST2, CERS4, EVI5L, CDC37, AGAP3,
CCDC116, NPLOC4, GRK2, DNASE1L1, DNLZ, DBNL, IGSF8, LMF1, UPK3A, ATP13A1, CYBC1, CYP4F2, KRT83, TUSC1, OTOP3, RITA1, B3GNT9, DNM1, LOC100130264, COQ4, CD244, TRIM41, MRPS7, LINC00852, SGTA,
MFSD6L, FBXO10, PPP5C, ZNF598, ZDHHC11, FETUB, SNX17, SUN2, HLF, OTUD5, RBM45, EOLA1, SLC9A1, FLRT1, DALRD3, OR4A47, CTSD, HTRA2, CLPTM1, TRAPPC1, TRMT1, RPTOR, GPR137, PICK1, TRMT2B,
KLC2, COA1, OGG1, TRIM35, C16orf95, RBM15B, OR2V2, PRRT3, CAPNS2, PWP2, PUSL1, AMDHD2, OR52K2, SBNO2, GBF1, EXOC7, ALOX12B, CDX1, PMM2, GABARAPL3, SUPT4H1, DNAJB2, CIAO1, PDXP, INPPL1,
LOC613038, TPRX1, CERCAM, LOC402644, ST3GAL3, DCANP1, LPAR2, KCTD13, CHCHD2P6, OR6T1, KIFC2, SERF1A, ABCF1, SPAG7, R3HCC1, VCX2, KATNB1, UBIAD1, CLDN4, GAST, B3GALT6, PRMT5, ADAD2, ZFP64, IER5,
IMPDH1, MDP1, KRTAP10-11, COPS7A, ACTN3, AARS1, ZSWIM7, LOC100287015, KLHL31, KPNA6, RAB4B, GTF3C1, HMGB3P24, SLAMF8, PNMA6A, LOC390282, CARS1, C1QTNF6, G6PD, SLC35H1, MDH2, ST6GAL1, ARPC4, GPATCH3, SHKBP1,
RPAP1, GIPC1, IPPK, GAS2L1P2, ATP6V1B1, NTMT1, ISLR2, FAHD2B, FSCN1, NLRP3, MAPK8IP2, TPGS1, IFT172, SLC2A4RG, CCDC124, DSCAM, LOC650157, B3GNT3, CSPG4P2Y, GHRLOS, MIF4GD, P2RX6, PEX16, GAS2L1, WDR46,
MYL5, METTL6, JAG2, ADAMTSL2, LOC100130856, YIPF2, SUMO1P1, SH3GL1, CTSB, FAM24A, TUBGCP2, UQCRC1, PNKD, RAB3A, LCE3C, GPX1P1, SAPCD2, DUSP28, KCNH4, HAGHL, HDDC3, DIO3, PRADC1, MVD, PIGO,
GPAA1, TAF6, METRNL, EDARADD, ZSCAN10, FAM238C, RHO, GNG3, NDEL1, OR7G2, SMURF1, SLAMF7, ANKRD16, SSU72P1, MYPOP, LOC100287869, SF3A1, ZFPL1, UROD, KYAT1, PSMF1, PGD, PUF60, ZFR2, PPIAL4G,
PPP1R3F, MED22, SMARCC2, HORMAD2, ZNF436-AS1, ACAD9, RAD23A, PPM1F, RAC2, CCDC86, RNF207, FAM95C, ALDOA, LGMN, GLP2R, KIF19, CLN6, MORF4, PSRC1, ENDOV, POLR2J4, TRAPPC6A, FUZ, ITGAM, CELA3A,
TTC7A, IGFL2, RMND5B, ALYREF, NACC1, TREM2, ALAD, GSTZ1, PMPCA, PSMD11, ERICH1, C19orf48P, MSLN, VTI1B, SLC6A19, CTU2, LOC729739, KRTAP21-1, HERC6, ERI3, CHRNG, MYBBP1A, TSR1, CBX7, BNIP3,
FAM86DP, ART3, TRDN, ATP9B, PIH1D1, LOC392352, KRTAP12-4, TLE3, DGCR6, ABCA2, LAGE3, PIN1P1, LCN15, OR1S1, LOC392196, SBF1, BAD, SYP, ZGPAT, DOK2, CNPY3, NIT1, CTAG1B, ENDOG, GET3,
BRK1, GNRHR, SELENOH, MLF2, RHBDL1, UNC5CL, MCRS1, GOLGA2P7, DPH2, SMKR1, SRP68, EIF1P3, FLJ11292, TMEM8B, COMMD9, EPN1, AGBL5, BOLA1, PGS1, FAHD2A, WFDC12, LINC01120, CYB561D2, GET4, AKR1A1,
IST1, EFNA3, DAPK3, AP1M1, HDAC11, CXCL5, PAF1, VSTM1, ROGDI, OR2A5, BCL2L1, FARSA, U2AF2, AP2M1, MAPK15, PPP6R1, CCM2, TNFRSF14, LYPLA2P1, GPI, OR6V1, AZIN2, UBE2M, DOHH, SRC,
PDE6B, MRPS18A, ZNF414, GRIN3B, RCN3, NKPD1, HCAR3, RAB5C, RPUSD1, TSR3, BCKDHA, IAH1, LOC644172, TMEM203, SGSM3, DAPK2, H1-6, SNCB, SARS1, B4GALT2, PMM1, DPPA5, PLD4, LAIR1, GPR153,
PSMG3-AS1, RBM19, SERINC3, RNASEK, INPP1, OPN1LW, IRAG1-AS1, CCL4, NTNG2, GOLGA1, ZMIZ2, TOLLIP, ENSAP3, NAA10, PAAF1, TBC1D2, WBP2, VPS52, ARRDC1-AS1, MANBAL, CSTPP1, PSMD2, CTAGE9, VCX, IL17RC,
GJD2, CORO7, GLYCTK, HGS, TICAM1, TFE3, DHX58, IMP4, ATG16L2, HOXC4, FFAR3, MAGOH, TIMM17B, LOC643997, NOS2, CHMP6, CPZ, ARFGAP1, KXD1, RAP1GAP, ASL, TRAF7, E2F1, EIF1, PFKL,
UBXN11, FLAD1, MRPS24, THTPA, SASH3, ANKRD2, PITX2, FUT5, PARP3, ACTN4, LINC02694, ALG1, LOC728739, ZNG1F, CACNA1B, TMEM222, RUVBL2, OR7C2, ESS2, MRPL54, KLC1, PHLDB3, DVL1, TIPE2, RELB,
CYFIP1, PTDSS2, STK25, MC3R, GPS1, TMEM94, KNOP1, PPME1, ATG101, PPRC1, CT47B1, GLI4, AGRN, GABARAPL1, MALSU1, UNC5A, FCRL2, FRG1BP, BICDL1, ADAMTS10, ADAP1, IKBKG, CDK11B, C19orf47, BCAS3,
MYLIP, E2F4, ANKS3, TMEM186, SCYL1, FRMD4A, CA5BP1, MRTFA, MRPL38, ANXA6, HPS6, UBXN6, FIBP, MYL3, PGAM4, SLC25A45, REP15, TMEM235, GMPPB, COX5A, UMODL1-AS1, LSM4, CUEDC2, PTPRN, UTS2R,
ARPC3P3, TTC21A, PGLS, ITPA, GSTT2, KCNS1, MTX1, GRIK5, EHBP1L1, DCTN3, DEPDC1B, SNHG20, RERE, RNF220, KRT14, CIAPIN1, PLAAT2, TPI1, CACNA1F, NARF, VWA3A, SLC25A22, NECAB1

Low expression (985):
ZFP3, YTHDF3, SMC2, HAPSTR1, H2BC14, STEEP1, ATP11B, ABRAXAS1, UBASH3B, CNOT1, ZIK1, ABHD3, ZNF286A, PBDC1, METTL15, LMAN1, FEM1C, METTL18, THAP1, CEPT1, ZNF599, H1-4, DHX57, SASS6, STT3B,
INTS12, SENP8, MXRA5, GABPB1, CDKL4, MARCHF7, H2BC3, IREB2, RNF217, HIPK3, MMGT1, IL6ST, PCDHGA1, SKIC3, PAPOLA, MMAA, NUP43, RBMS2, PUS10, TEKT3, ZFAND6, ARMH3, H2BC10, GTF2B, VPS54,
NAA50, DCTN4, ZNF491, ATPSCKMT, GORAB, PRKG1, DDX31, TAB2, UBE4A, H2BC17, H2BC13, AP3M1, LPIN1, RNF20, UBE2J1, PHKA1, DNAI1, QNG1, FBXL3, ONECUT3, CYB5D1, ZBTB33, ZCCHC3, LRCH2, ZNF285,
VPS50, ZNF613, SF3B1, NF1, ZC3H12C, ABCD3, RNF19B, LRPPRC, CCNT1, DNTTIP2, PARS2, GXYLT1, LARP7, AFG2A, ZNF254, PCNX4, NCBP1, ZNF175, CDC73, TET1, NUFIP2, SERAC1, CBL, RPAP3, C1GALT1C1,
ZCCHC9, H2BC9, H2BC7, RAB23, TOP1, H2BC6, H2BC4, IPO8, SLC25A30, ZC3H14, PCDHGB7, ZNF570, NXN, COPS2, ZNF616, TRDMT1, SLMAP, SRBD1, DNAAF5, LINC00632, NFXL1, BEND7, EQTN, SACM1L, CYP2C8,
ZNF229, ZNF438, LINC00310, VWA8, MAML3, MKLN1, CNOT4, OC90, RLIM, ATF1, GON7, H2BC11, MFAP3, ADAM10, ZNF615, ZNF383, GOLPH3, BBS9, GTF2I, ITIH6, ZNF808, ZNF41, FYTTD1, SCARNA17, HEY1,
ZNF740, TMEM167B, GGPS1, BMPR1A, LINC00339, SLC5A3, NT5C2, ALG10B, ST13P1, ZMYM4, GPATCH2L, ZNF182, CD99P1, MOB1A, UBXN7, SCRN1, ZNF518B, CEP85L, HNRNPKP3, DNAJC13, FAM182A, FXR1, ACP6, ERI1, TSPAN2,
ATAD1, TRIM13, RNF180, RNU12-2P, UPF2, SIRT1, ZNF746, CBLB, MIER3, METTL4, AP1G1, ZNF441, H4C9, STAG1, UTP20, ATF7IP, ZNF585B, RUVBL1, METTL2A, ZNF484, RC3H2, COIL, ARK2N, ZNF317, DTNA,
EID3, LARP4, PAIP1, ARHGAP5, SNAPC3, ZNF623, ZNF33B, H2BC26, TSLIG2, TICAM2, SPTLC1, ZNF571, SH3PXD2B, LPIN2, H4C16, ZNF790, GOLGA4, PLA2G12A, H2AC20, SEC23IP, CRNKL1, HDX, ERLIN2, IRAK2, C19orf44,
PCDHGA3, PDXDC1, SLC2A3P1, PKP1, TMTC3, GTF2IP1, PIK3C2A, ZNF165, GPRIN3, LOC157562, ZNF823, ZKSCAN2, BCL2L13, MGAT2, TAF1A, SMARCAD1, TBC1D2B, TMEM131, ANP32E, TNKS2, ZNF101, ACAP2, FZD6, DNAAF1, PDE10A,
KLHL11, C15orf62, CENPL, H2AC17, ASPG, RABL3, USP10, ZBTB25, UBTD2, LIN7C, AMACR, TXNDC15, IQGAP2, TOR1AIP2, RNF139, BAG2, GOLPH3L, H3C10, ERCC8, FLT1, HDDC2, ZNF654, PGRMC2, WARS2, CPS1,
ZNF492, LRRC45, VIRMA, EEA1, ZNF558, WDR55, TMEM87B, NOX5, OR1F1, HLCS, HSPA5, MANEA, LOC642929, SLC35A3, TMCC1, METTL14, COL4A3, JRKL, MFSD8, FMO3, CMYA5, NAA15, CCNG1, IL15, ENTPD7,
ASXL2, RBAK, NUCKS1, ZNF426, CCDC126, ZNF586, SRPX2, LINC01249, EGLN1, CBX5, AFF4, CSAG3, SHC1, CHAC2, OTUD6B, OXSR1, RAD21, PIGW, LONRF3, MATCAP2, PCDHGA11, ZBTB21, FHL5, XRCC5, TCAIM,
U2SURP, UBR5, INTS6, CFAP161, CNNM2, ZNF443, SDC2, GDAP2, THAP5, H3C7, SIKE1, RBBP9, SS18, GOLT1B, NUSAP1, THNSL1, RPL23AP53, SAMD8, AKR1C4, SOCS4, TTC14, FBXO30, PATJ, ASPH, PTAR1,
FCF1, FER1L5, ARIH1, MED13, SEC24B, PGAP1, RALGPS2, NSMCE3, PNRC2, ZNF195, RBL2, H3C4, ZNF181, ZNF879, ZNF510, TBCEL, ELAC1, PSKH2, XPO4, SMAD6, RGS8, ZSCAN30, ACVR1, ALDH3A2, SLC10A7,
QSER1, MOB3A, IFT56, ZNF416, ZNF572, NAPRT, GOLGA8O, ZKSCAN8, KDM2A, TIMCC, CAMKMT, ZNRF2P1, MRE11, THEM4, ZNF763, CFAP418, CSNK1A1, SFMBT2, TIGD7, CT45A1, SAMD9, CARNMT1, CCNA2, NMD3, ZNF608,
PYGO1, LTN1, SMG1P5, KLHL15, EHBP1, FRS2, KLHL9, ZNF592, PIAS2, TDRD12, MARS2, RFX7, CEP170P1, ZNF45, FUBP3, DNAJC3, TFDP3, MSANTD4, RABGAP1L, KCTD20, ZFP37, VCF1, ADCYAP1R1, SUCO, SLC19A4P,
KRABD2, LOC100132306, LOC256374, GNS, LYSMD3, HUS1, EFHC1, ZNF680, TSGA10IP, RPS6KA6, ZBTB37, TBC1D32, ZNF883, ZNF639, ZNF132, TCEA1, TOR1AIP1, KLF14, BLTP3A, EPM2A, ZNF227, ADNP, NAP1L6P, ABCD2, ZFAND4,
MIB1, SWT1, PPP1R27, ZNF766, ZNF69, PGM5-AS1, ZNF845, ATG16L1, ROBO1, DDX18, NUP93, ZXDA, SMU1, CMTR2, TMEM167A, VPS13C, LNPEP, HS6ST2, SLC39A9, ZNF556, DLX3, ADAMTS18, BRAP, SLC10A5, ADCY8,
LOC728024, MRPL44, VASH2, NEK1, ZNF568, RUFY1, ARL5B, KPNA5, ARID4A, ZNF197, DARS1, CAAP1, ATP5F1C, LOC340085, ZNF607, ZNF92, ZNF14, EOGT, JAK1, SLK, ACO1, ARHGAP12, TEX13B, TP53RK, NAALADL2,
PIK3CB, CCT8, ANTXR1, ZMYM6, RPE, H3C1, TENM1, DCPH1, PTPN20, FTO, H2BC15, RNF168, CDNF, IKZF5, RSRP1, ZNF880, CT45A6, IL20RA, SLC30A5, AGPAT5, UGDH, UBR2, OGFRL1, LINC00937, POU2F2,
ZNF440, CEACAM7, ZNF669, UMAD1, ELOVL2, CCDC121, ZNF81, PPP4R2, MTMR7, SGO2, POGLUT3, WDR27, H2AC21, ABHD5, AQR, ACADM, REV3L, EYA3, ARGLU1, AUTS2, PIGA, MBNL1, MEX3C, DOP1A, NANP,
CTTNBP2NL, CPN2, SPG11, RSPH4A, ATF6, ZNF670, EIF2B3, POLR3G, IPO7, PDPR, MED7, EPHA7, GPR19, UBR1, RALGAPA1, SLC60A2, PGGT1B, TRNT1, PHF3, HCRTR2, DNAJB13, EAF1, CLASP2, RUBCNL, TM9SF3,
SYNE2, STK17A, SLC50A1, MED4, ZNF555, NOD2, HAUS1, LEPR, LYPLAL1, COL8A1, IGSF5, CBX1, ADAM32, PIPOX, ASB12, PRO2012, GYG1, ZNF518A, FIGNL1, LOC389831, DIS3, C3orf70, SNX19, APLP2, RCC1,
LINC00652, UNKL, SGPP1, ARFGEF1, JAK2, HEXA-AS1, DENND2C, CIPC, RSBN1, FHL1, VEGFC, RPRD2, UBE3C, PANK3, RB1, H4C8, CHUK, ZNF347, AIM2, FSD1L, TMEM106B, TAS2R4, KRT71, ZNF320, ZBTB40,
ZBTB2, ZC2HC1C, GALNT4, DPY19L3, INSYN2A, EDEM2, BNIP1, ZFP69, ZNF841, TFAM, PRKAA1, HCG27, ZNF280B, REXO4, WAC, KLHL41, RAB39A, ETNK1, NUDT21, PRPF18, SLC36A4, MACF1, CSNK2A1, BIVM, ZNF280A,
ZFX, FER, PRPF38B, SREK1, ERLIN1, DMGDH, AFDN, USP12, KLF7, NCOA2, RAB3GAP2, PSMA3, LOC494141, NSL1, WNT11, OSTCP2, FBXL21P, MAP3K20, CPSF6, UBXN4, MTMR4, PSPC1, DENND6A, YY1AP1, ARHGAP11B,
STK31, RSU1, C10orf53, RHPN2, TSBP1, JHY, POFUT4, LOC732272, INSIG2, OR51A7, TAF11, EXOSC3, VPS13B, HSPB9, ZNF404, KRABD4, LCA5, NALCN, ERC1, LRRN1, ZDHHC13, PDZD8, MFAP3L, EDEM3, GLIS2,
TEX2, SPRTN, KIF4A, MECP2, PRRG4, CDK8, DERL1, LOC79160, MIPEP, ZKSCAN3, HTATSF1, TRPC6, PSMD5, GIN1, DDI2, CD46, IL36R, NARS2, FAR1, OCLN, CCDC170, ELK3, UBE2Q2, LRRC37B, ACP1,
PDP2, RBBP4P1, STRN, MTNAP1, SIAH1, RNF103, FADD, ZNF140, NOP14, GDPD4, LRIG2, FRMD6, BCL2L10, C10orf62, NDUFA5, STAM, ZNF284, LOC646870, WDFY1, ZNF711, DNA2, WDR5, MEIS3P1, RIF1, TMEM69,
ABLIM1, BCCIP, ATF2, ZNF468, CD93, PANK1, LRR1, LSAMP, LRRC3, ZFAND5, FBXO38, CUBN, NAGA, CROT, ZMYND11, NCAPH, MTREX, SDE2, DHX15, ERCC6, RAB12, DCAF17, ZNF778, GMNN, SLC30A6,
KLHL13, MTARC1, TMED10, CASP3, AP4E1, CLCN6, CCNT2, GID4, IFT20, CSNK1D, TADA1, TAF1L, ZNF577, ZNF621, ZNF684, ADPRH, GATC, UBN2, RPL6, DYNLL2, NLGN4X, NDUFAF7, CCDC117, MYLK3, ACADSB,
SNX18, ECD, SLC25A40, DRC12, CXCL17, ZNF2, PLPP6, PCDHB13, KMT2C, SLFNL1, PRP4K, OSTC, LRBA, LOC401127, IDE, GPBP1L1, MAP1LC3B, SNX4, OPRM1, CLCN3, MN1, BTBD7, ZNF471, NPHP3, TRMT6,
SCAND3, DCAF13, CETP, OSMR, GPN1, TMEM272, SUGT1, SPATA32, NUP50, BPGM, DNAJC24, GTF2E1, TACSTD2, SYT15, CSNK1G3, KDM1B, TAF5L, RECQL, CADM1, MTRES1, SLX4IP, TANK, PODN, CD163, RALGAPB,
TTBK2, HDHD2, KCTD18, RTL1, BRIX1, TMX1, STRA13, SLC6A15, FBXO8, RHBG, MFN1, TMED5, ELP4, FSTL5, CAPZA1, NAMPT, TOP1P1, ZNF578, FAM194C, RWDD3, SCYL2, FKBP2, DNAJB9, GEMIN5, MAML2,
INHBA, HUS1B, HBS1L, TRIM40, ZNF264, MGAT5, CHRNA5, ANKRD17, AK7, ZNF257, ASF1A, HNMT, OTC, ZMPSTE24, RGPD4, SKP2, PRR14L, CRACD, KIAA0586, CYP11A1, DEGS1, PCDHA3, GPR107, PAFAH1B2, GGH,
ZNF367, RHOT1, RBBP5, SLC35A5, RAB18, FOCAD, ZNF529, G3BP1, GOLGA8IP, DFFA, LEPROTL1, VAMP5, ELOVL5, MLF1, ZNF224, LOC401777, HPD, PAX9, MINDY2, MUC20, NKAP, MSL1, RIOK2, PPP2R1B, CASP14,
RASSF8, GTPBP10, PCDH18, SEC62, LOC642852, FIP1L1, ZNF84, DDX10P2, ZNF90, GPR52, SLC26A2, MCL1, ZBTB38, GALNT7, DDR2, CHD9, MAPK6, PRDM10-DT, CISD2, FOXN1, ADGRL4, VBP1, SLPI, LIPT1, DAPL1,
DYRK1A, TBC1D10A, ASB15, LPP, STMP1, GLIPR1L2, ZNF260, SNX13, TBC1D9, FAM124B, THSD1, CRIPAK, GMDS, STAT5B, NAA25, TMF1, NCK1, RP1L1, PCDHGB2, CTPS2, PLXNA3, LOC441228, WWP1, BACH1, PSD2,
DNAJB11, DNAJC27, KL, SENP1, SLC3A1, GRTP1, TMEM267, PGBD3, NGLY1, ARL17A

Gene list: cingulate gyrus, retrosplenial part, right, inferior bank of gyrus
